# endodeoxyribonuclease complex

Organism: Saccharomyces cerevisiae S288C
Source: Gene Ontology annotations
Aspect: cellular component
Evidence codes: IDA direct assay

A protein complex which is capable of endodeoxyribonuclease activity.

Genes annotated directly (1):
- SSC1 (Hsp70 family ATPase SSC1): part of, IDA PMID:2828049

Further genes annotated to more specific terms (2):
MMS4, MUS81

Identifier: GO:1905347
Parent terms: is a endonuclease complex
Child terms with annotated genes: Holliday junction resolvase complex (2)
